leukocyte adhesion deficiency 1
Homo sapiens, Alliance of Genome Resources disease annotations

A leukocyte adhesion deficiency that has material basis in mutation of the ITGB2 gene on chromosome 21q22.3.

Identifier: DOID:0110910
Synonyms: LAD; LAD1; leukocyte adhesion deficiency type 1; leukocyte adhesion deficiency, type I; LFA1 immunodeficiency; lymphocyte function-associated antigen 1 immunodeficiency
Parent terms: is a leukocyte adhesion deficiency
Evidence codes: IAGP association of genotype and phenotype; IEA electronic annotation

Associated genes (2):
- FERMT3 (FERM domain containing kindlin 3): implicated, IAGP PMID:19064721
- ITGB2 (integrin subunit beta 2): implicated, IAGP; IAGP PMID:20549317 | implicated via orthology, IEA based on Itgb2 (Mmu)
